# KYSE140

Organism: Homo sapiens
Source: Harmonizome dataset CCLE Cell Line Gene Expression Profiles
Set type: cell line
Association: gene-cell line associations by differential expression of gene across cell lines
Measurement: gene expression by microarray

disease: carcinoma, squamous cell (Cell Line Ontology, CLO_0007128)

High expression (226):
CLDN20, TRIM54, UTP15, CDC20B, ATP11B, PCDH17, BTF3P11, CDC23, PTCD2, FXR1, MCCC1, CHRM4, DNAJC19, DCUN1D1, IPO4, ANKRA2, RASSF9, BTF3, DHFR2, TMTC3, PHF24, DHCR7, SLC7A8, GEMIN2, CHMP4A,
SESN3, AP4S1, TMEM117, GTF2F2, ABCA13, RSRC1, PCDH19, RMDN2, PACRGL, MOBP, INTU, STEAP1B, CXCL14, CDH8, CHRM3, THNSL1, FKBP3, NOX4, TMEM107, LOC100506431, PDCD10, LOC100505912, KLHL24, CPT1A, USP42,
KLHL9, BRDT, TM9SF1, DMRT2, LOC100128361, PLXNA1, FBXO33, FGFR2, ANKRD50, CMC2, FREM2, FBN2, DMAC2L, SUPT3H, OXGR1, CBY2, G2E3, CHLSN, STON2, SOX2, EFNB2, C7orf57, NADSYN1, B3GNT5, ETF1,
PRORP, PRSS21, DTD2, TMPRSS11D, SOSTDC1, KIF20A, ACTL6A, AIMP2, CTSV, KRT74, RASGEF1A, KCNIP4, CTNNA1, MTERF1, GPNMB, CFAP20DC, SLC25A48, CARM1, LORICRIN, LRIG3, CD163, SCFD1, PKP1, BICD2, KTN1,
PRKAR1B, COL28A1, TMEM221, GLIS3-AS1, KRT5, ZNF503-AS2, SACK1B, DNLZ, MIR31HG, LOC284023, HECTD1, CNTN1, PPFIA1, COL4A6, FZD1, NUDT1, RDH16, LYSET, LAMC3, GBP6, PNN, MRPL47, GPC4, HSPA9, NEDD9,
HOXA7, KRT6A, CYP2S1, CPA6, DACT2, TSPAN18, BRMS1L, GPC3, ALPL, DIP2B, DYNC1I1, ZNF641, CIMAP1C, PTPRZ1, CCKBR, RP9, RPA3, LHFPL1, TIMM29, RPAP3, FADD, THSD7B, RAD23A, COL17A1, CTTN,
IFRD1, FCHO2, ESRG, GABRA5, DNAAF5, PPP6R3, PPID, H4C6, TENM4, ZNF462, LOC143188, GNGT1, FOLH1, SPEF2, KIAA1217, PDGFA, MARK1, STPG2, HYDIN, DAPL1, PRXL2A, RGMA, TPRG1, ZNF883, MRPS27,
MIPOL1, DSC3, PDPN, NOS1, MATCAP2, STPG1, GOLIM4, ADSS1, TMT1A, GUF1, CHST7, FOXE1, CCDC184, HNRNPA2B1, OLFM2, STRN3, NTS, MRPL50, GABRG3, SMCO4, TFCP2L1, ZDHHC4, CNMD, ZIC3, SMC2,
HSPH1, ZWINT, ARHGAP5, COL4A5, GLI1, NUP42, AAAS, ATP1B3, CYP1A1, MRPL21, CASQ2, UPP1, SLC52A1, PMFBP1, LAMP3, COL15A1, LDB1, ANKRD30BL, ADGRA3, GPALPP1, NDUFB5, SNX13, TOMM7, HUS1, RALGAPA1,
MMP10

Low expression (105):
TXLNA RNF114 NKG7 TRMT11 CXorf38 SNX14 DRD4 RWDD2B YTHDF1 TRPC4AP SNRNP27 ARFGEF2 ZFAND2B COX7A2L MOB2 RNF10 GNE SPIN4 CHMP2A CAB39 DCP1B SLC25A20 STX16 C2CD2 DNAJC5
ZNFX1 RAB22A LOC643733 TMEM42 SRSF6 ARHGEF9 ZHX3 PFN4 RPRD1B COPS7B CTPS2 LOC100505592 ZC3HAV1 FSCN2 TADA2B GREM1 MPP1 GATC ALB ACOT8 TMEM192 SLC6A11 ROMO1 VPS13C TRAPPC11
ARL11 SVIP UBE2J1 NPEPPS D2HGDH RETREG2 RAP2C H1-1 ACTR1B CCNG1 KRTAP2-2 RNF111 UCKL1 PCNP VTN C11orf58 P2RY12 SPHAR UQCC1 SNRPE ITPR2 RBCK1 KANSL3 CAPRIN1 PSMB8
FRG1 TRAV13-2 TPD52L2 RAB24 UBE2U ATG2A HES5 STK16 MGRN1 USP8 CRP IFI35 MOCS3 PHF11 MRPL35 CFLAR USP9X NME3 SCN1A CHRDL1 MIER3 RTF2 CCDC85A SHISA4 SCGB1D1
DSTNP2 TIRAP SCAND1 SUOX LPIN2
